Organism: Xenopus tropicalis
Source: Alliance of Genome Resources disease annotations
Evidence codes: IEA electronic annotation

Associated genes (5):
- col17a1 (collagen, type XVII, alpha 1): implicated via orthology, IEA based on Col17a1 (Mmu)
- itgb4 (integrin subunit beta 4): implicated via orthology, IEA based on Itgb4 (Mmu)
- lama3 (laminin subunit alpha 3): implicated via orthology, IEA based on Lama3 (Mmu)
- lamb3 (laminin subunit beta 3): implicated via orthology, IEA based on Lamb3 (Mmu)
- lamc2 (laminin subunit gamma 2): implicated via orthology, IEA based on Lamc2 (Mmu)

Disease: junctional epidermolysis bullosa non-Herlitz type
A junctional epidermolysis bullosa characterized by skin and mucosal blistering, nail dystrophy or nail absence and enamel hypoplasia and that has material basis in homozygous or compound heterozygous mutation in several genes including COL17A1, ITGB4 and the 3 genes that encode the subunits of laminin-5: LAMA3, LAMB3, and LAMC2. The non-Herlitz type is less severe than the related Herlitz type of junctional epidermolysis bullosa.
Identifier: DOID:0060738
Synonyms: epidermolysis bullosa junctionalis, Disentis type; epidermolysis bullosa junctionalis, non-Herlitz type; epidermolysis bullosa junctionalis, severe nonlethal; generalized junctional epidermolysis bullosa, non-Herlitz type; JEB-nH gen; JEN-nH
Parent terms: is a autosomal recessive disease; is a junctional epidermolysis bullosa
